GO term: regulation of gliogenesis
Species: Drosophila melanogaster
Database: Gene Ontology annotations
Description: Any process that modulates the frequency, rate or extent of gliogenesis, the formation of mature glia.
Identifier: GO:0014013
Parent terms: is a regulation of neurogenesis
Regulates: regulates gliogenesis
Child terms with annotated genes: negative regulation of gliogenesis (8); positive regulation of gliogenesis (8)
Aspect: biological process
Evidence codes: IBA biological aspect of ancestor

Genes annotated directly (1):
- Mer (Merlin): involved in, IBA

Further genes annotated to more specific terms (15):
ago Ama gcm hpo kibra mir-31a Ntan1 pyr Rchy1 repo RIOK1 RIOK2 slmb wts yki
